Organism: Homo sapiens
Source: Enrichr library DisGeNET
Set type: genes associated with a disease
Resource: https://www.disgenet.org

Genes (28):
- AK2 (adenylate kinase 2)
- CDCA7 (cell division cycle associated 7)
- CTC1 (CST telomere replication complex component 1)
- CYBA (cytochrome b-245 alpha chain)
- CYBB (cytochrome b-245 beta chain)
- DKC1 (dyskerin pseudouridine synthase 1)
- DNMT3B (DNA methyltransferase 3 beta)
- HELLS (helicase, lymphoid specific)
- HLA-B (major histocompatibility complex, class I, B)
- IKZF1 (IKAROS family zinc finger 1)
- MYD88 (MYD88 innate immune signal transduction adaptor)
- NCF1 (neutrophil cytosolic factor 1)
- NCF2 (neutrophil cytosolic factor 2)
- NCF4 (neutrophil cytosolic factor 4)
- NHP2 (NHP2 ribonucleoprotein)
- NLRC4 (NLR family CARD domain containing 4)
- NLRP3 (NLR family pyrin domain containing 3)
- NOP10 (NOP10 ribonucleoprotein)
- PARN (poly(A)-specific ribonuclease)
- RTEL1 (regulator of telomere elongation helicase 1)
- SAMD9L (sterile alpha motif domain containing 9 like)
- TAFAZZIN (tafazzin, phospholipid-lysophospholipid transacylase)
- TERC (telomerase RNA component)
- TERT (telomerase reverse transcriptase)
- TINF2 (TERF1 interacting nuclear factor 2)
- USB1 (U6 snRNA biogenesis phosphodiesterase 1)
- WRAP53 (WD repeat containing antisense to TP53)
- ZBTB24 (zinc finger and BTB domain containing 24)

Gene list: Neutrophil abnormality
